GO term: siRNA processing
Species: Dictyostelium discoideum
Database: Gene Ontology annotations
Description: A process leading to the generation of a functional small interfering RNA (siRNA). Includes the cleavage of double-stranded RNA to form small interfering RNA molecules (siRNAs) of 21-23 nucleotides. May also include amplification of the siRNA by RNA-directed RNA polymerase.
Identifier: GO:0030422
Synonyms: chromatin silencing by small RNA, production of guide RNAs; chromatin silencing by small RNA, production of siRNA; production of guide RNAs involved in chromatin silencing by small RNA; production of guide RNAs involved in RNA interference; production of siRNA involved in chromatin silencing by small RNA; production of siRNA involved in post-transcriptional gene silencing by RNA
Parent terms: is a regulatory ncRNA processing
Aspect: biological process
Evidence codes: IBA biological aspect of ancestor; IMP mutant phenotype

Genes annotated directly (5):
- agnA (argonaut-like protein): involved in, IMP PMID:25352599
- drnB (dicer-like protein): acts upstream of or within, IMP PMID:23724097
- rrpA (RNA-directed RNA polymerase): involved in, IMP PMID:11854403; IBA
- rrpB (RNA-directed RNA polymerase): involved in, IBA
- rrpC (RNA-directed RNA polymerase): acts upstream of or within, IMP PMID:23724097 | involved in, IBA
